Organism: Homo sapiens
Source: CellMarker 2.0
Tissue: Liver
Condition: normal

Marker genes (12):
- CD19 (CD19 molecule): experiment (PMID 33248023)
- IgD: experiment (PMID 33248023)
- IGHM (immunoglobulin heavy constant mu): experiment (PMID 32351704)
- MME (membrane metalloendopeptidase): reported as CD10; experiment (PMID 33248023)
- PLPP5 (phospholipid phosphatase 5): experiment (PMID 32351704)
- TCL1A (TCL1 family AKT coactivator A): experiment (PMID 32351704)
- CD27 (CD27 molecule): experiment (PMID 33248023)
- APLP2 (amyloid beta precursor like protein 2): experiment (PMID 32351704)
- CXCR4 (C-X-C motif chemokine receptor 4): experiment (PMID 32351704)
- FCER2 (Fc epsilon receptor II): experiment (PMID 32351704)
- IL4R (interleukin 4 receptor): experiment (PMID 32351704)
- IGHD (immunoglobulin heavy constant delta): experiment (PMID 32351704)

Cell type: Naive B cell, Liver
Cell Ontology: CL:0000788
Papers: Single-cell RNA sequencing reveals the heterogeneity of liver-resident immune cells in human. Cell discovery 2020 (PMID 32351704) | Liver Immune Profiling Reveals Pathogenesisand Therapeutics for Biliary Atresia. Cell 2020 (PMID 33248023)
